cerebrovascular disease
Drosophila melanogaster, Alliance of Genome Resources disease annotations

An vascular disease that is characterized by dysfunction of the blood vessels supplying the brain.

Identifier: DOID:6713
Synonyms: brain vascular disorder; brain vascular disorders; cerebrovascular diseases; cerebrovascular disorder; cerebrovascular disorders; cerebrovascular insufficiencies
Parent terms: is a vascular disease; is a brain disease
Child terms with annotated genes: stroke (244); cerebral cavernous malformation (12); brain small vessel disease (38); basal ganglia cerebrovascular disease (2); intracranial arterial disease (165); Sneddon syndrome (6); intracranial vasospasm (2); brain ischemia (385); carotid artery disease (95); brain infarction (186); intracranial embolism (1); central nervous system vasculitis (13); cerebrovascular benign neoplasm (1); vascular dementia (27); Intracranial Hemorrhages (1); Intracranial Embolism and Thrombosis (4)
Further genes annotated only to more specific terms: 442
Evidence codes: IEA electronic annotation

Associated genes (127):
- Sur-8 (Sur-8): marker via orthology, IEA based on Shoc2 (Rno)
- Cyp6d5 (Cytochrome P450 6d5): implicated via orthology, IEA based on CYP3A4 (Hsa)
- Cyp9f3 (Cytochrome P450 9f3): implicated via orthology, IEA based on CYP3A4 (Hsa)
- LamC (Lamin C): implicated via orthology, IEA based on LMNA (Hsa)
- Tehao (tehao): marker via orthology, IEA based on Tlr4 (Rno)
- Spn53F (Serpin 53F): implicated via orthology, IEA based on SERPINA3 (Hsa); IEA based on AGT (Hsa)
- Gel (Gelsolin): marker via orthology, IEA based on Gsn (Rno); IEA based on GSN (Hsa)
- Spn28Da (Serpin 28Da): implicated via orthology, IEA based on SERPINA3 (Hsa); IEA based on AGT (Hsa)
- Cyp6a23 (Cytochrome P450 6a23): implicated via orthology, IEA based on CYP3A4 (Hsa)
- Cyp6g1 (Cytochrome P450 6g1): implicated via orthology, IEA based on CYP3A4 (Hsa)
- Irk3 (Inwardly rectifying potassium channel 3): marker via orthology, IEA based on Kcnj10 (Rno)
- pyd (polychaetoid): implicated via orthology, IEA based on Tjp1 (Rno)
- Cyp6a14 (Cytochrome P450 6a14): implicated via orthology, IEA based on CYP3A4 (Hsa)
- Cyp6a16 (Cytochrome P450 6a16): implicated via orthology, IEA based on CYP3A4 (Hsa)
- sgg (shaggy): implicated via orthology, IEA based on Gsk3b (Rno)
- Vha68-3 (Vacuolar H[+] ATPase 68kD subunit 3): marker via orthology, IEA based on Atp6v1a (Rno)
- Cyp9f2 (Cytochrome P450 9f2): implicated via orthology, IEA based on CYP3A4 (Hsa)
- qua (quail): marker via orthology, IEA based on GSN (Hsa); IEA based on Gsn (Rno)
- Takl1 (Tak1-like 1): marker via orthology, IEA based on Map3k7 (Rno)
- Egfr (Epidermal growth factor receptor): marker via orthology, IEA based on ERBB4 (Hsa)
- EcR (Ecdysone receptor): implicated via orthology, IEA based on NR1H3 (Hsa)
- Hsp60C (Heat shock protein 60C): marker via orthology, IEA based on Hspd1 (Rno)
- Eglp2 (Entomoglyceroporin 2): marker via orthology, IEA based on Aqp4 (Rno) | implicated via orthology, IEA based on Aqp4 (Rno)
- Sur (Sulfonylurea receptor): implicated via orthology, IEA based on Abcc8 (Rno)
- didum (dilute class unconventional myosin): implicated via orthology, IEA based on MYO4 (Sce)
- Cyp9h1 (Cytochrome P450 9h1): implicated via orthology, IEA based on CYP3A4 (Hsa)
- CG4461 (uncharacterized protein): marker via orthology, IEA based on Hspb1 (Rno)
- hh (hedgehog): marker via orthology, IEA based on Shh (Rno)
- Cyp6v1 (Cytochrome P450 6v1): implicated via orthology, IEA based on CYP3A4 (Hsa)
- Dif (Dorsal-related immunity factor): implicated via orthology, IEA based on Rela (Rno), Relb (Rno)
- if (inflated): implicated via orthology, IEA based on ITGAV (Hsa)
- Tl (Toll): marker via orthology, IEA based on Tlr4 (Rno)
- TkR99D (Tachykinin-like receptor at 99D): implicated via orthology, IEA based on Tacr1 (Rno)
- CAH1 (Carbonic anhydrase 1): marker via orthology, IEA based on Ca2 (Rno)
- Cyp6a18 (Cytochrome P450 6a18): implicated via orthology, IEA based on CYP3A4 (Hsa)
- CG7140 (uncharacterized protein): implicated via orthology, IEA based on G6PD (Hsa)
- Spn88Eb (Serpin 88Eb): implicated via orthology, IEA based on SERPINA3 (Hsa); IEA based on AGT (Hsa)
- cact (cactus): implicated via orthology, IEA based on Nfkb1 (Rno), Nfkbia (Rno)
- CG5348 (uncharacterized protein): marker via orthology, IEA based on Slc8b1 (Rno)
- Spn42Dd (Serpin 42Dd): implicated via orthology, IEA based on AGT (Hsa); IEA based on SERPINA3 (Hsa)
- Ccm3 (Cerebral cavernous malformation 3): marker via orthology, IEA based on Pdcd10 (Rno)
- Spn38F (Serpin 38F): implicated via orthology, IEA based on AGT (Hsa); IEA based on SERPINA3 (Hsa)
- Drice (Death related ICE-like caspase): marker via orthology, IEA based on Casp3 (Rno)
- vtd (verthandi): implicated via orthology, IEA based on Rad21 (Rno)
- Cyp9c1 (Cytochrome P450 9c1): implicated via orthology, IEA based on CYP3A4 (Hsa)
- Rel (Relish): implicated via orthology, IEA based on Nfkb2 (Rno)
- Spn31A (Serpin 31A): implicated via orthology, IEA based on AGT (Hsa); IEA based on SERPINA3 (Hsa)
- park (parkin): marker via orthology, IEA based on Prkn (Rno)
- Spn47C (Serpin 47C): implicated via orthology, IEA based on SERPINA3 (Hsa); IEA based on AGT (Hsa)
- Spn43Aa (Serpin 43Aa): implicated via orthology, IEA based on SERPINA3 (Hsa); IEA based on AGT (Hsa)
- Cyp9b2 (Cytochrome P450 9b2): implicated via orthology, IEA based on CYP3A4 (Hsa)
- ci (cubitus interruptus): marker via orthology, IEA based on Gli1 (Rno)
- Tg (Transglutaminase): implicated via orthology, IEA based on F13A1 (Hsa)
- Decay (Death executioner caspase related to Apopain/Yama): marker via orthology, IEA based on Casp3 (Rno)
- Spn55B (Serpin 55B): implicated via orthology, IEA based on SERPINA3 (Hsa); IEA based on AGT (Hsa)
- Spn88Ea (Serpin 88Ea): implicated via orthology, IEA based on SERPINA3 (Hsa); IEA based on AGT (Hsa)
- Cyp6d2 (Cytochrome P450 6d2): implicated via orthology, IEA based on CYP3A4 (Hsa)
- CG14744 (uncharacterized protein): marker via orthology, IEA based on Slc8b1 (Rno)
- Irp-1B (Iron regulatory protein 1B): marker via orthology, IEA based on Ireb2 (Rno)
- ptc (patched): marker via orthology, IEA based on Ptch1 (Rno)
- nmo (nemo): marker via orthology, IEA based on Nlk (Rno)
- Cyp6a8 (Cytochrome P450 6a8): implicated via orthology, IEA based on CYP3A4 (Hsa)
- Tollo (tollo): marker via orthology, IEA based on Tlr4 (Rno)
- RtGEF (Rho-type guanine nucleotide exchange factor): implicated via orthology, IEA based on arhgef7b (Dre)
- Cyp6a19 (Cytochrome P450 6a19): implicated via orthology, IEA based on CYP3A4 (Hsa)
- mTor (mechanistic Target of rapamycin): implicated via orthology, IEA based on Mtor (Rno)
- BNIP3 (BNIP3): marker via orthology, IEA based on Bnip3 (Rno), Bnip3l (Rno)
- Hsp60D (Heat shock protein 60D): marker via orthology, IEA based on Hspd1 (Rno)
- Cyp6a9 (Cytochrome P450 6a9): implicated via orthology, IEA based on CYP3A4 (Hsa)
- Spn28B (Serpin 28B): implicated via orthology, IEA based on SERPINA3 (Hsa); IEA based on AGT (Hsa)
- dl (dorsal): implicated via orthology, IEA based on Rela (Rno)
- nec (necrotic): implicated via orthology, IEA based on SERPINA3 (Hsa); IEA based on AGT (Hsa)
- cnc (cap-n-collar): marker via orthology, IEA based on Nfe2l2 (Rno)
- Irp-1A (Iron regulatory protein 1A): marker via orthology, IEA based on Ireb2 (Rno)
- glob1 (globin 1): marker via orthology, IEA based on Hbb-b1 (Rno)
- Pvr (PDGF- and VEGF-receptor related): marker via orthology, IEA based on Flt1 (Rno) | implicated via orthology, IEA based on Pdgfrb (Rno)
- Tak1 (TGF-beta activated kinase 1): marker via orthology, IEA based on Map3k7 (Rno)
- Nckx30C (Nckx30C): marker via orthology, IEA based on Slc24a1 (Rno)
- Rrp1 (Recombination repair protein 1): marker via orthology, IEA based on Apex1 (Rno)
- Spn28Db (Serpin 28Db): implicated via orthology, IEA based on AGT (Hsa); IEA based on SERPINA3 (Hsa)
- Nos (Nitric oxide synthase): marker via orthology, IEA based on Nos3 (Rno)
- fw (furrowed): implicated via orthology, IEA based on SELE (Hsa)
- Ih (I[[h]] channel): marker via orthology, IEA based on Hcn1 (Rno)
- Col4a1 (Collagen type IV alpha 1): implicated via orthology, IEA based on COL4A1 (Hsa); IEA based on COL4A2 (Hsa)
- ref(2)P (refractory to sigma P): marker via orthology, IEA based on Sqstm1 (Rno)
- Eglp1 (Entomoglyceroporin 1): implicated via orthology, IEA based on Aqp4 (Rno) | marker via orthology, IEA based on Aqp4 (Rno)
- Cyp6g2 (Cytochrome P450 6g2): implicated via orthology, IEA based on CYP3A4 (Hsa)
- Lam (Lamin): implicated via orthology, IEA based on LMNA (Hsa)
- Ho (Heme oxygenase): marker via orthology, IEA based on Hmox1 (Rno) | implicated via orthology, IEA based on HMOX1 (Hsa), Hmox1 (Rno)
- Dg (Dystroglycan): marker via orthology, IEA based on Dag1 (Rno)
- CG13133 (uncharacterized protein): marker via orthology, IEA based on Hspb1 (Rno)
- CG13223 (uncharacterized protein): marker via orthology, IEA based on Slc8b1 (Rno)
- sima (similar): marker via orthology, IEA based on Hif1a (Rno)
- vkg (viking): implicated via orthology, IEA based on COL4A1 (Hsa)
- Dcp-1 (Death caspase-1): marker via orthology, IEA based on Casp3 (Rno)
- Drip (drip): implicated via orthology, IEA based on Aqp4 (Rno) | marker via orthology, IEA based on Aqp4 (Rno)
- Spn28Dc (Serpin 28Dc): implicated via orthology, IEA based on SERPINA3 (Hsa)
- Spn28F (Serpin 28F): implicated via orthology, IEA based on SERPINA3 (Hsa); IEA based on AGT (Hsa)
- Cyp6d4 (Cytochrome P450 6d4): implicated via orthology, IEA based on CYP3A4 (Hsa)
- Eglp4 (Entomoglyceroporin 4): implicated via orthology, IEA based on Aqp4 (Rno) | marker via orthology, IEA based on Aqp4 (Rno)
- vn (vein): marker via orthology, IEA based on NRG1 (Hsa)
- gskt (gasket): implicated via orthology, IEA based on Gsk3b (Rno)
- Spn27A (Serpin 27A): implicated via orthology, IEA based on AGT (Hsa); IEA based on SERPINA3 (Hsa), SERPING1 (Hsa)
- Tsf2 (Transferrin 2): marker via orthology, IEA based on Tf (Rno)
- Cyp6a17 (Cytochrome P450 6a17): implicated via orthology, IEA based on CYP3A4 (Hsa)
- Ask1 (Apoptotic signal-regulating kinase 1): marker via orthology, IEA based on Map3k5 (Rno)
- Hsp60B (Heat shock protein 60B): marker via orthology, IEA based on Hspd1 (Rno)
- Ire1 (Inositol-requiring enzyme-1): implicated via orthology, IEA based on Ern1 (Rno)
- Atg6 (Autophagy-related 6): marker via orthology, IEA based on Becn1 (Rno)
- Vha68-2 (Vacuolar H[+] ATPase 68 kDa subunit 2): marker via orthology, IEA based on Atp6v1a (Rno)
- yki (yorkie): marker via orthology, IEA based on YAP1 (Hsa)
- Zw (Zwischenferment): implicated via orthology, IEA based on G6PD (Hsa)
- Cyp9b1 (Cytochrome P450 9b1): implicated via orthology, IEA based on CYP3A4 (Hsa)
- smo (smoothened): implicated via orthology, IEA based on Smo (Rno)
- Cyp6a13 (Cytochrome P450 6a13): implicated via orthology, IEA based on CYP3A4 (Hsa)
- BI-1 (Bax Inhibitor-1): marker via orthology, IEA based on Tmbim6 (Rno)
- Gpxl (Glutathione peroxidase-like): marker via orthology, IEA based on GPX3 (Hsa)
- Cyp6a20 (Cytochrome P450 6a20): implicated via orthology, IEA based on CYP3A4 (Hsa)
- Eglp3 (Entomoglyceroporin 3): implicated via orthology, IEA based on Aqp4 (Rno) | marker via orthology, IEA based on Aqp4 (Rno)
- Cyp6w1 (Cytochrome P450 6w1): implicated via orthology, IEA based on CYP3A4 (Hsa)
- CG12376 (uncharacterized protein): marker via orthology, IEA based on Slc8b1 (Rno)
- Vha68-1 (Vacuolar H[+] ATPase 68kD subunit 1): marker via orthology, IEA based on Atp6v1a (Rno)
- Pi3K92E (Phosphatidylinositol 3-kinase 92E): marker via orthology, IEA based on PIK3CB (Hsa)
- CG14743 (uncharacterized protein): marker via orthology, IEA based on Slc8b1 (Rno)
- Hsp60A (Heat shock protein 60A): marker via orthology, IEA based on Hspd1 (Rno)
- Stat92E (Signal-transducer and activator of transcription protein at 92E): marker via orthology, IEA based on Stat3 (Rno)
- Hsepi (Heparan sulfate C5-epimerase): implicated via orthology, IEA based on GLCE (Hsa)
